Organism: Homo sapiens
Source: Harmonizome dataset DISEASES Text-mining Gene-Disease Association Evidence Scores
Set type: disease
Association: gene-disease associations from automated text-mining of biomedical literature
Measurement: association by text-mining

Genes (46):
- PCDHA10 (protocadherin alpha 10)
- CRP (C-reactive protein)
- HLA-B (major histocompatibility complex, class I, B)
- MICA (MHC class I polypeptide-related sequence A)
- HLA-A (major histocompatibility complex, class I, A)
- HSPD1 (heat shock protein family D (Hsp60) member 1)
- PRTN3 (proteinase 3)
- NFKBIL1 (NFKB inhibitor like 1)
- HLA-E (major histocompatibility complex, class I, E)
- PRAMEF20 (PRAME family member 20)
- KLRK1 (killer cell lectin like receptor K1)
- HLA-C (major histocompatibility complex, class I, C)
- LYZ (lysozyme)
- PRF1 (perforin 1)
- SMUG1 (single-strand-selective monofunctional uracil-DNA glycosylase 1)
- THBD (thrombomodulin)
- EDN2 (endothelin 2)
- VWF (von Willebrand factor)
- SERPINC1 (serpin family C member 1)
- TNFSF8 (TNF superfamily member 8)
- MICB (MHC class I polypeptide-related sequence B)
- GPR176 (G protein-coupled receptor 176)
- REN (renin)
- CLEC4C (C-type lectin domain family 4 member C)
- NDUFS2 (NADH:ubiquinone oxidoreductase core subunit S2)
- DYNLT1 (dynein light chain Tctex-type 1)
- IL12B (interleukin 12B)
- TNFSF9 (TNF superfamily member 9)
- HNRNPA2B1 (heterogeneous nuclear ribonucleoprotein A2/B1)
- AGER (advanced glycosylation end-product specific receptor)
- AAAS (aladin WD repeat nucleoporin)
- CD70 (CD70 molecule)
- S100A12 (S100 calcium binding protein A12)
- PDCD1 (programmed cell death 1)
- MPO (myeloperoxidase)
- PON1 (paraoxonase 1)
- CA3 (carbonic anhydrase 3)
- FSCN3 (fascin actin-bundling protein 3)
- SLC12A3 (solute carrier family 12 member 3)
- PF4 (platelet factor 4)
- IL6 (interleukin 6)
- FSCN2 (fascin actin-bundling protein 2, retinal)
- FUT4 (fucosyltransferase 4)
- HLA-DPB1 (major histocompatibility complex, class II, DP beta 1)
- CD68 (CD68 molecule)
- EDN3 (endothelin 3)

Gene set: takayasu's arteritis
A syndrome that involves inflammation of the aorta that carries blood from the heart to the rest of the body. (Human Disease Ontology, DOID_2508)
